Meckel syndrome 7
Xenopus laevis, Alliance of Genome Resources disease annotations

A Meckel syndrome that has material basis in an autosomal recessive mutation of the NPHP3 gene on chromosome 3q22.1.

Identifier: DOID:0070121
Synonyms: Goldston syndrome; Meckel-Gruber syndrome, type 7; Meckel like syndrome; Meckel syndrome, type 7; MKS7; NPHP3-related Meckel-like syndrome
Parent terms: is a Meckel syndrome; is a renal-hepatic-pancreatic dysplasia; is a Dandy Walker Cyst; is a Pancreatic Cyst
Evidence codes: IEA electronic annotation

Associated genes (1):
- nphp3.L (nephronophthisis 3 (adolescent) L homeolog): implicated via orthology, IEA based on NPHP3 (Hsa)
